jmjd6
Homo sapiens, Harmonizome dataset GeneRIF Biological Term Annotations

jumonji domain containing 6. This gene encodes a nuclear protein with a JmjC domain. JmjC domain-containing proteins are predicted to function as protein hydroxylases or histone demethylases. This protein was first identified as a putative phosphatidylserine receptor involved in phagocytosis of apoptotic cells; however, subsequent studies have indicated that it does not directly function in the clearance of apoptotic cells, and questioned whether it is a true phosphatidylserine receptor. Multiple transcript variants encoding different isoforms have been found for this gene. [provided by RefSeq, Jul 2008] (NCBI Entrez Gene Database, 23210)

Set type: biological term
Association: gene-biological term associations from literature-supported statements describing functions of genes
Measurement: association by literature curation

Genes (4):
BRD4, FLT1, JMJD6, U2AF2
